Organism: Mus musculus (genes given as human orthologs)
Source: Harmonizome dataset Allen Brain Atlas Adult Mouse Brain Tissue Gene Expression Profiles
Set type: tissue
Association: gene-tissue associations by differential expression of gene across tissues
Measurement: gene expression by in situ hybridization

High expression (603):
ZSWIM6 SLC41A1 ACVRL1 SMAD4 ITGA5 RPS6KA5 GCNT2 PARD3 TPST1 ACVR1C GPR155 MBNL2 STK26 RASGRP2 PPP1CA TBC1D8 JCAD TACR1 SYNDIG1L ARG2 B3GNT2 DACH1 P4HA1 KCNK2 PPP2R2A
ABLIM2 BAG5 SHB RASD2 AFF3 ST8SIA3 COCH ACTN1 CHMP1B BCR CYLD ACY1 SMPD3 SUN2 RIC8B ADORA2A CDHR3 SPOCK3 DGKI ELMOD1 CD4 GPR146 STRN KCNA4 RARB
SPEG TSEN34 GPR6 TESC GNAL SH2D5 SRM LPL VRK1 GSG1L KAZN CBR3 DGKB RPS6KA4 ADCY5 HMBS ASIC4 PPP1R1B GNB5 PMEPA1 MME LDLRAD4 CDC42EP3 PDPK1 SLC35E1
GRIPAP1 IVNS1ABP PPP1R9A LPCAT4 LZTS3 KCNJ2 SERPINA9 LINGO3 PDE7B BCL11B SOX8 DRD2 GPRIN3 FHIP2B TRAIP HPCA AKAP1 NAA40 SUMO3 ATP5MF-PTCD1 ELAPOR1 WDR4 PDE10A TNFRSF8 INF2
MLLT10 OR11L1 PRKAR2B FAM171A1 C3orf70 RASGEF1B RGS20 CIPC PHACTR1 FAM111A PCP4 RYR1 SCN4B CACNG4 SH3RF2 ATP2B1 RGS2 TMEM88 THSD7A ARHGEF9 KIAA0232 PLS1 AP1S1 TEX47 ZNF180
PPP3CA DRD1 CHRM4 GPR88 LRRK2 HTR1B KDM3A INSYN1 FRMD8 FBXL16 DDOST CAP1 GPR158 FOXO1 DLX6 PPP1R16B PPP1R7 NGEF RBFOX1 MICU1 OR8I2 CACNB1 TOMM70 SORCS2 GRID1
SCMH1 CPNE5 CDK19 RGS9 CACNA2D3 RNF103 RGS7BP CNST MN1 OSBPL8 GNG7 PTPN5 CLRN1 MCHR1 UPK3B ARL4D TENT2 CNOT7 CEBPD DLGAP3 IPPK CCDC12 TTLL11 SORBS1 ITGA9
OGA MYH10 PIGW CLIP4 PLCL2 FAM110B CUZD1 MARK2 SPATA2L FCHO1 DLG4 SLC2A13 C11orf87 RHOBTB2 ZAN KCNIP2 EGR4 SYT14 NFS1 PRKCB PRADC1 TDRP C10orf90 REM2 NETO2
H1-2 DOCK4 TMEM263 MYT1L SLK POU3F4 ACTL6B PHYHIP PPP4R4 SERPINE2 SPRY2 NRG2 YPEL2 KCNS2 CHST11 KREMEN1 SLC35F3 KLHL2 FAR1 GPR139 CYB5A NECAB2 CD47 TLNRD1 CACNB2
CHTF8 PPP6R1 RCE1 OTOP1 CALN1 PENK AMZ1 MYO1B RPS6KA3 KCTD11 DOLPP1 USP28 SYTL5 ZNHIT2 LAMC1 MLF2 DRD5 QTGAL WDR17 SPRED1 TMOD1 SCUBE3 TRIM35 GPD1 RGS4
RASGEF1A ABI2 AP1AR SERINC4 NDFIP2 MSL1 SEMA5B CLVS1 METTL9 SLC25A27 CCNG2 ZNF471 CTNNA1 GTF3C1 TREM2 SYNPO AREL1 FCGBP ANK3 GABRD OR5J2 SMG5 PTTG1IP ZNF385B RAB3D
NUP93 CA12 ARF3 GLCCI1 CRISP1 ASH1L FGF14 NETO1 TLE1 INTS7 TIAM2 CRYBG3 ZNF280C DZIP1L RAD18 TCTN3 CORO1B ROBO2 PCDHGA10 DHX32 KLF9 MEIS2 MBD2 ATF6 PDZD8
OTULINL CA11 CNR1 AFG1L PIK3C2B PTPMT1 GPR83 CSNK1G1 SOWAHA MCTP1 TRERF1 IL1RAPL2 ANKS1B PDE3A DGKH PLD4 ID4 SLC10A2 SLC35D3 IFNK SCRN1 EML5 CHST15 PLEKHA5 LTV1
TRIM9 ACKR3 ARL5C TXNDC2 CTCF FLRT3 ZDHHC14 ADCK1 ARPP19 KLK9 ASPHD2 MAPK1 SERTAD4 PPP1R35 LRRTM3 EZH2 CAMK2B PLD3 CYP4A11 E2F3 PJA2 FBXL3 MAN2B1 SMARCD3 GAS2L3
TAC1 CACNA1H RC3H1 REC114 ZNRF1 FAT3 ARPP21 TTYH1 SH3GL3 PLPPR4 PCDHB12 ECE1 PRRT4 ARHGAP19 CEP63 PCMTD1 ME2 SAMD12 ATP2B2 GPANK1 SYT12 FCER2 GRIK5 OR51T1 MAN1A1
THRA CHMP3 LRRC10B WNT2 PRKCI ORMDL2 SMIM14 ZNF76 METTL13 TRIQK GRINA RRAGD TLK1 CKM CCDC187 SNW1 ACTG2 ATG16L1 INS RAPGEF2 ZBTB14 TAF1A KCNQ5 HEXB UNC79
KCNT1 ADGRB3 KAT2A MRTFB NPAS2 MTERF1 CCND2 TLE4 CACNG1 TCP11X2 GNAO1 HS6ST3 USP48 ADD1 DLGAP2 SMARCC1 MAN2A1 BAIAP2 TFCP2L1 PARD3B EFNA1 RUNDC1 MED13 SRSF7 ZNF416
TMED7 MERTK SLC4A4 CCNA2 TMEM54 CLSPN RTKN MAD2L1BP DSTYK CENPB OR56A3 DGAT2 ZBTB17 OR6B1 RGS11 NEXN CDC14B SKP2 GBA2 ZNF524 UPF3B LOXL4 FGF17 PRKCE LRP6
STK32C DENND4C GUCY1A1 DUSP19 GALNT6 DOCK3 TRMT61A TMBIM4 XRN2 SPACA9 SLC6A16 CHST1 PPP1R2 DPY19L3 SMARCA1 DHX35 C18ORF21 ALCAM QRICH1 POLR1H PPP3R1 TET1 MRPS33 PLXNA2 KPTN
MLLT6 R3HDM4 CETN2 RNASEL PXK CYP46A1 GDF1 GDNF PRSS12 EPHA2 PPP2R5D ITGB1BP1 ATPSCKMT LRRC7 JADE2 CCM2 MAPK8IP1 S100PBP PCDHGA11 TFEB SP4 TTC8 SLC6A6 CDH9 KCNMB3
GAMT CDK17 RBM7 CWC22 SLC68A1 GABRG3 TRIM50 CYP2S1 SMPDL3B SMIM5 PDYN FOXO3 SELENOW TRIM59 OR2C1 CCR2 AKT2 CELA2A TAGLN2 CEP126 PLCB1 HNRNPM TNFAIP6 GPC2 SYCP1
SLC41A2 NANOG PEX16 PIK3R5 ANKRA2 GNA12 CDC37 NANOS1 SHANK3 DKC1 SLIT3 SLCO2B1 GJB4 DHRS3 LZTS1 SLC17A8 ADRA2C CDK8 HACD2 RGS8 MGAT5B DPF1 H2BC17 OSBP SF3B5
AUTS2 ZFYVE21 ADD2 SPTBN1 GBP5 BCCIP PLXND1 ZC3H6 SLC40A1 AHRR PER1 TROAP SRRT GABRA4 MAT2A OR51D1 NIPAL2 KCNJ4 CENPH MTCL1 PPP1R1A GSK3B SBF2 PRPH2 SMYD5
PBX3 SFRP5 SEC14L1 RELN KRIT1 SLC35F4 CARD11 ACAP2 GNB4 SLC30A7 RBMS1 TANC2 OR5AR1 SLMAP LCORL KCNQ3 RAI1 HEBP1 EPHX2 SGMS2 PHC1 HACE1 WNT10A LMO7 NCKAP1
POF1B ZBED3 LCA5

Low expression (426):
ZNF14 PKD2L1 ZBTB41 ZCRB1 NEK8 SYP ADCYAP1 SLC23A3 GRAP TMEM145 VSIG10 LYRM1 ALDH9A1 SLC2A4 BTBD3 AQP9 ZNF286A FAIM2 LGALS3BP HHAT SLC51A IL1R2 STMN2 TMIGD1 OLFM1
PRSS45P SMC1B MAP3K20 TXLNG PEA15 BIN1 TRMT11 SNX4 KLHDC2 RELB HECTD2 GJB5 ARID5B ATP13A2 SPZ1 CSDC2 KNDC1 NIPAL1 SKIDA1 PODXL2 PTH TMED6 ZNF263 TADA2A SPECC1
TTC38 RERE PAK1 STRIP1 ORC5 ABCC6 PILRB BAIAP2L1 HERC3 PGAP4 NSUN4 PAX9 CHPT1 CCNE2 PGGHG HDC BEX3 B3GALT4 CCDC171 UTF1 MAST2 SPARCL1 ADCY8 HMGCS2 ENSA
WDR77 SYT13 AP5B1 ARHGEF26 TINAGL1 DISP2 MYB CAMK2D DPT HCK STXBP1 GPX2 DNAJC5G GBA1 USP8 CSTF2T PUDP STX18 LASP1 HERPUD1 EMC6 MUSTN1 CLYBL CMC2 SLC44A4
RIOK1 CLHC1 TRMT1L TTC4 TSPAN6 IFT81 TESPA1 ARL14 DPPA4 CCDC136 SLC13A3 RSU1 GPC4 SASS6 DTX1 RHPN1 MRPL32 ARHGEF1 MARCHF1 PLA2G12A STMN3 PJVK SIGLEC9 MOGAT2 LSAMP
TNFRSF21 PLCH1 VWA5B2 VAMP1 TMEM181 TMEM59L TUBD1 ICMT KCNE4 TAS2R60 GDAP1L1 RPS7 TMED4 STAT3 YPEL4 PITPNM1 CENPU TCEA3 EPHB3 PDK4 TRAF5 SUSD4 NDRG3 PRMT7 SULT1C3
FUNDC1 ZNF790 TCAF2 MCCC1 FOLR2 IL17RC ZBTB24 ABCC8 ITGA6 ATOSB WBP2NL CYP26A1 NECTIN1 POLD4 GYS1 MAST1 SGCD AMPH PCDHAC1 FAU BIK CBLN4 RAN GATA4 NICN1
PCBP4 LAPTM4A UNC119 DNAJC6 MORF4L1 CLCC1 PLG PPEF2 RCN2 B3GALNT2 SLC15A3 VAV1 ARHGAP6 RPUSD4 KCNE3 CDC7 EIF1B ODF2 ATP6V1A IL13RA1 SPEF2 CDH3 BEND6 ZNF559-ZNF177 SMOC1
PUS10 OVCH2 KIF1A ADPRH C1QB KLHL34 SNAP91 RPN1 TYK2 PPIH CCDC177 APMAP CD34 PRKG2 ACRV1 RTEL1 SLC5A8 ZNF24 HOXB6 EPS8L3 ARRB2 KBTBD12 MAGED2 NCAPH2 TTLL5
METTL18 TFRC SLC27A4 PNMA3 CEP170B BCL6 SLC35B2 SFN SLBP UBL4A KIAA0513 SEPTIN3 PGBDF CEPT1 PLA2G2D CNRIP1 CTTN KATNBL1 ART4 DYNC1I1 TMX1 PRRX2 WDFY3 GRAP2 GJB6
UTP3 NR2E3 SEZ6L UBE2N STIP1 KIF12 BPIFA3 HAL NUDT4 KDF1 ATP5IF1 MTHFD1L ANKRD13D DVL3 PEPD CD200 TBCB FLNB RNASEH2A EDEM1 CCT4 CCDC182 SRSF11 NRG4 GALM
B3GNT5 MMAA RNF130 TAGLN3 NAP1L5 DPYSL2 NAA80 DNAH7 NPDC1 KCNIP1 TLCD3B WNT4 GPATCH2 MYC SLC29A4 PIGG ERAS VPS35L GDF11 ANKRD9 ZBTB7B KCNJ16 FBXO17 KCNC2 MTM1
ZDHHC19 NTF4 SLC22A2 ADAM28 MFSD6 COLEC11 CLASP1 CYYR1 CMTM7 ATG7 KANK2 SLCO1B3 LIG3 CETN3 DDX55 TNFRSF12A TAFAZZIN FANCC SCAMP4 ZBTB40 FAM217B SLC61A1 TIE1 BAZ2A COPE
CTF1 ABLIM1 PNPLA3 ACADL CYP2E1 KIFC3 DCTD SLC16A3 NAALADL2 NUTF2 BRI3BP FTCD PRKRA FAM161A SHQ1 DNAH11 TRIM3 ARHGAP12 EIF4G3 PSMC2 GALNT1 TCEA2 SLC22A12 PDCD4 C1orf52
OPTN EMB ARHGAP35 LRP8 FH IL17RB SLC39A12 CLN3 PSMB4 TAFA4 NTNG1 SHC1 P2RY10 CSRP3 POU2AF3 MTNAP1 GRIK1 PIP5K1B AOC3 SETDB2 CEP41 TBC1D25 TRIM25 BTD CMTM4
PAK4 GHSR B4GALT5 NDUFA12 ARPC2 LEO1 PRSS42P COTL1 RESP18 ADORA3 LAMP1 NDN CMAS FADS2 KAT5 SELL GJA8 ZC3HAV1 BCL7B MANBA TRMU CDS1 PRKAR1A PRNP COL9A1
LRCOL1 IKBIP STPG4 COX16 P4HTM LETMD1 NDUFA1 TMEM106C TUBB2A EXO5 SEZ6L2 SLC4A8 GFUS TUBA3E VCP MCM9 SMTN KCNE2 PPP2R2B SLAMF9 TANC1 YWHAH CRBN METTL26 DNAJA1
FGD1

Set: putamen
Subcortical nucleus of telencephalic , which together with the caudate nucleus, forms the striatum. The putamen lies lateral to the internal capsule and medial to the external medullary lamina, and is separated from the caudate nucleus by the fibers of the internal capsule for most of its length, except at its anterior portion. (Uber Anatomy Ontology, UBERON_0001874)
